GO term: adenylate cyclase-inhibiting G protein-coupled acetylcholine receptor signaling pathway
Species: Sus scrofa
Database: Gene Ontology annotations
Description: An adenylate cyclase-inhibiting G protein-coupled receptor signaling pathway initiated by acetylcholine binding to its receptor, and ending with the regulation of a downstream cellular process.
Identifier: GO:0007197
Synonyms: muscarinic acetylcholine receptor, adenylate cyclase inhibiting pathway; muscarinic acetylcholine receptor, adenylyl cyclase inhibiting pathway
Parent terms: is a adenylate cyclase-inhibiting G protein-coupled receptor signaling pathway; is a G protein-coupled acetylcholine receptor signaling pathway
Aspect: biological process
Evidence codes: IBA biological aspect of ancestor; IEA electronic annotation; ISS sequence or structural similarity

Genes annotated directly (2):
- CHRM2 (cholinergic receptor muscarinic 2): involved in, IBA; IEA; ISS
- OPRM1 (opioid receptor mu 1): involved in, ISS

Genes annotated directly: involved in, IBA (5):
- CHRM5 (cholinergic receptor muscarinic 5)
- CHRM4 (cholinergic receptor muscarinic 4)
- HRH3 (histamine receptor H3)
- CHRM1 (cholinergic receptor muscarinic 1)
- CHRM3 (cholinergic receptor muscarinic 3)
